Gene list: Uric Acid
Species: Homo sapiens
Database: Harmonizome dataset dbGAP Gene-Trait Associations
Description: An oxopurine that is the final oxidation product of purine metabolism. (Chemical Entities of Biological Interest Ontology, CHEBI_27226)
Set type: trait
Association: gene-trait associations curated from genetic association studies
Measurement: genetic association by data aggregation from genome-wide association and other genetic association studies

Genes (37):
SLC2A9, ABCG2, SLC17A3, SLC22A11, SLC17A1, GCKR, PTPRQ, C9orf85, SLC22A12, PDZK1, SLC17A4, CARMIL1, SLC16A9, ADRA1D, VPS13B, KMT2C, ANK2, WDFY4, HIF1A, ARID1B, ARL15, MYO18B, DIAPH3, SNTG1, VSTM4,
WDR1, TENM2, LAMA2, ARHGAP26, CAPSL, TENM4, LRMDA, MAP9, RBFOX1, VAV3, FGF12, THSD7A
